Gene list: arthrogryposis
Species: Homo sapiens
Database: Enrichr library OMIM Expanded
Set type: genes associated with a disease
Resource: http://www.omim.org/downloads

Genes (83):
ADCY1, ADCY2, ADCY5, ADORA2A, ADRB2, AHR, AIP, AKAP13, APC, ARHGEF4, ARNT, AXIN2, BUB1, CAV1, CAV3, CCND1, CDK1, CDX2, CEBPA, CGA, CREB1, CREBBP, CRHR1, CSNK2A1, CSNK2A2,
CTBP1, CTNNB1, CXCR2, DRD1, DRD2, EGFR, EP300, FOS, FUS, GIPC1, GLE1, GNAI2, GNAQ, GNAS, GTF2B, HDAC2, HMGA2, HNF1A, HNF1B, HNF4A, HSP90AA1, IGF1R, IQGAP1, JAK1, JAK2,
KPNA2, LHB, LHCGR, MEN1, MYH3, NCOR2, NFKB1, NHERF1, NR2F1, OPRD1, PIK3R1, PLAG1, POU2F1, PPARA, PPP2CA, PRKACA, PTGIR, PTK2, PTPN13, PTPRK, PTPRU, RELA, RGS18, SMAD1, STAT3,
TFAP2A, THRA, TNNI2, TNNT3, TPM2, TSHB, TSHR, VIPR1
